HP_DUPLICATION_OF_THE_DISTAL_PHALANX_OF_THE_THUMB
Homo sapiens, MSigDB 2026.2.Hs, Human Phenotype Ontology

Duplication of the distal phalanx of the thumb. Complete or partial duplication of the distal phalanx of the thumb. Depending on the severity, the appearance on x-ray can vary from a notched phalanx (the duplicated bone is almost completely fused with the phalanx), a partially fused appearance of the two bones, or two separate bones appearing side to side. [https://orcid.org/0009-0006-4530-3154]

Exact source: HP:0009612

Members (8):
BMPR1B, CANT1, DVL1, FLVCR1, GDF5, KIF7, PAH, PPP2R3C
